ABplaappp
Caenorhabditis elegans, Alliance of Genome Resources curated wild-type expression

embryonic cell

Identifier: WBbt:0005948
Parent terms: is a embryonic cell

Genes expressed here (5):
- egl-18 (Putative transcription factor egl-18): (Nematoda Life Stage, in situ reporter) PMID:11532911
- elt-6 (Transcription factor elt-6): (Nematoda Life Stage, in situ reporter) PMID:11532911
- ten-1 (EGF-like domain-containing protein;Teneurin-1;Tox-GHH domain-containing protein): (Nematoda Life Stage, in situ reporter) PMID:15936327
- hlh-2 (Helix-loop-helix protein hlh-2): (Nematoda Life Stage, immunohistochemistry) PMID:9187144
- pes-1 (Forkhead box protein pes-1): (Nematoda Life Stage, in situ reporter) PMID:8162851
